isolated growth hormone deficiency type IB
Rattus norvegicus, Rat Genome Database disease ontology annotations

An isolated growth hormone deficiency characterized by autosomal recessive inheritance of low but detectable levels of GH, short stature, significantly retarded bone age, and a positive response and immunologic tolerance to growth hormone therapy that has material basis in mutation in the GH1 or GHRHR genes on chromosomes 17q23.3 and 7p14.3, respectively.

Identifier: DOID:0060874
Synonyms: congenital IGHD type IB; congenital isolated GH deficiency type IB; congenital isolated growth hormone deficiency type IB; dwarfism of Sindh; GHRHR-RELATED CONDITION; GHRHR-RELATED DISORDERS
Parent terms: is a isolated growth hormone deficiency; is a pituitary gland disease
Evidence codes: ISO sequence orthology

Genes annotated directly (2):
- Gh1 (growth hormone 1): ISO from CTD; ISO from OMIM; ISO from ClinVar PMID:11836331
- Ghrhr (growth hormone releasing hormone receptor): ISO from OMIM; ISO from ClinVar PMID:10944436
